# kinesin I complex

Organism: Caenorhabditis elegans
Source: Gene Ontology annotations
Aspect: cellular component
Evidence codes: IPI physical interaction

A complex of two kinesin heavy chains and two kinesin light chains.

Genes annotated directly (3):
- kca-1 (Kinesin Cargo Adaptor): part of, IPI with unc-116 PMID:15883196
- klc-2 (Kinesin light chain): part of, IPI PMID:15563606; IPI with unc-116 PMID:15563606
- unc-116 (Kinesin heavy chain): part of, IPI PMID:15563606; IPI with klc-2 PMID:15563606

Identifier: GO:0016938
Parent terms: is a kinesin complex
